# decreased spleen germinal center number

Organism: Mus musculus (genes given as human orthologs)
Source: Harmonizome dataset MPO Gene-Phenotype Associations
Set type: phenotype
Association: gene-phenotype associations from phenotyping studies of knockout mice
Measurement: association by various assays depending on phenotype

reduced number of spleen secondary B follicles where rapid B-cell proliferation, somatic hypermutation, and selection for antigen binding occurs (Mammalian Phenotype Ontology, MP_0008482)

Genes (25):
ABCC10, ASL, BCL6, BTK, C3, C4A, CD28, CD37, CD40, CR2, FAS, GALNT1, ICOS, ICOSLG, IKZF1, IL21, ITFG2, MIR155, MYBL1, REL, SH2D1A, TERC, TNF, TRIP10, VAV2

Link: http://www.informatics.jax.org/searches/Phat.cgi?id=MP:0008482
